Relations of Homo sapiens ZMAT2 in MSigDB transcription factor motif sets, through Pathway Commons

ZMAT2 has its expression controlled by FOXO4; IRF1.